Influenza A (H3N2)
Homo sapiens, DisGeNET, all sources

UMLS: C2076602
Class: Disease or Syndrome

Score below 0.1, mostly text-mined (18):
IL17A, KRT31, CSF2, IL1B, IL10, IRF3, LSAMP, PTPN11, IVNS1ABP, FASTK, LAMP3, KLK14, IL22, IL23A, PBRM1, IL21, IL25, IL17F
